anchored component of external side of plasma membrane
Homo sapiens, Harmonizome dataset COMPARTMENTS Curated Protein Localization Evidence Scores

The component of the plasma membrane consisting of the gene products that are tethered to the external side of the membrane only by a covalently attached anchor, such as a lipid group embedded in the membrane. Gene products with peptide sequences that are embedded in the membrane are excluded from this grouping. (Gene Ontology, GO_0031362)

Set type: cellular component
Association: protein-cellular component associations by integrating evidence from manual literature curation
Measurement: association by literature curation

Genes (20):
PARD3 GGT2P GGT1 GGT6 GGT7 GGT5 GGTLC1 GGTLC3 PKHD1 GGTLC2 FOLR1 CD59 GGTA1P FOLR2 HYAL2 EFNA5 GPIHBP1 CA4 THY1 GP1BA
